ZNF502 (zinc finger protein 502)
Homo sapiens, ChEA3 tissue library, adipose

Content: genes co-expressed with the factor in samples of this tissue

Co-expressed genes (300):
ZNF823, IMPACT, AIMP1, NAE1, THUMPD2, ZNF30, ZFP69, ZNF461, ZNF223, LRRC34, NAA50, FSAF1, PRIMPOL, ZNF222, CCDC25, ZMAT2, CCDC47, ZNF18, BCCIP, RAD17, SCFD1, NUDT12, DHX40, TATDN3, ZNF143,
ZNF227, POT1, KLHL12, HELQ, SLC10A7, ALKBH8, PLRG1, CUTC, PARN, ZNF420, TRAPPC13, TMEM59, TCFL5, NSMCE2, TRIT1, ZCWPW1, FAM114A2, RWDD3, TSLIG2, MAT2B, MBIP, ZNF569, MTCP1, OPTN, MYNN,
CCDC112, MAGOH, TRMT1L, SLC35A1, ABCB7, VBP1, DCAF6, NSL1, INTS14, SLC25A12, UBLCP1, ING3, LIN9, SLC35D2, CETN3, NUP133, MTM1, ALKBH3, ZNF34, TFAM, PHOSPHO2, ZFP1, VRK1, CEP44, BECN1,
VPS26A, SAAL1, MIER1, NUP54, GOLGA5, PMS1, TMEM87A, ZNF146, ACTR6, TPRKB, RMP64, TOR1AIP1, ZHX1-C8orf76, ATG4A, ZBTB49, UFSP2, PHF7, ZMYM1, PIWIL4, ANGPTL5, QNG1, RBM34, IFT74, GTPBP10, RALB,
WASHC3, E2F6, PCGF6, UBA3, ZNF25, FUBP3, CRYZ, ZNF670, CBR4, GTF3C6, UCHL5, VPS45, PPP1R8, EIF2B3, BBS7, UTP15, DDX47, CTNNBL1, SDCBP, MIER3, PSME1, NSMCE1, GNPAT, TARS3, ZNF501,
PSMC6, NKAPD1, METTL4, LYPLAL1, INTS8, ZNF833P, NHEJ1, IFT46, CCNC, ZNF530, LBR, FBXO28, CEBPZ, LRRC40, PSMC3IP, RBAK, DNAJA2, AKAP7, USP39, URI1, DORIP1, ABRAXAS2, CAMLG, ZNF45, COIL,
METTL18, REEP3, WBP4, AIRIM, ZNF846, PCTP, FASTKD1, TRMT61B, ARMCX1, SCML1, CCNB1IP1, ETAA1, ZNF572, OVGP1, ELMOD2, ARFIP1, PPP1R36, POLR3F, TM9SF3, FBXO4, THAP1, PAK1IP1, SNX4, BBS4, ZFAND1,
EIF2A, HCFC2, CANX, AK6, ASB9, SLC25A17, FPGT, MBD4, DNAJC24, KRABD4, TRPC3, LZTFL1, TSN, ODR4, LRIF1, PPP2R3C, DNAAF11, SHLD1, MPHOSPH6, SLC30A9, COPS2, RCBTB1, USO1, TANK, LYLDT1,
LRRC23, TMA16, TRIM34, AP1AR, GLE1, CDV3, GTF2H3, CGRRF1, VDAC3, UMAD1, BIVM, SLC35A5, STX18, FBXL5, ZNF343, CCDC15, CMTR2, TSNAX, NAP1L1, NCBP2, AZI2, NAA16, C2orf69, UFM1, RHOA,
NUCKS1, MED7, MIS12, EIF3E, RLIG1, CEP70, GTF3C3, NXT2, RAP1A, LAMTOR3, ZBTB6, ORC3, COMMD8, RAB2A, PPWD1, EEF1AKMT2, RSL24D1, MRPL1, GKAP1, ZBED8, TAF9B, TRIQK, PBDC1, CMPK1, LOC102724594,
DDX24, CRBN, ZNF182, CREB3L4, KRABD1, PAIP1, RYK, LETMD1, KLHDC1, DHX40P1, CHMP2B, SHLD2, ANKRA2, ZNF197, TTC33, C10orf88, EPX, NUP107, RBIS, RP11-1365D11.1, RPGR, FEZ2, DCPH1, FASTKD3, ZCCHC10,
ZNF189, RCBTB2, ARMCX5, RPL7, UBE2V2, RNF141, ATE1, CEP20, TRAIP, TRMT10A, DYNC2LI1, SETD3, PDIK1L, ZFP37, BMI1, MRPL47, RBM11, SNRPD2, SNX14, ZNF181, GDAP1, PDCD6IP, CTNNAL1, XRCC4, VPS50
